negative regulation of Schwann cell migration (GO:1900148)
Mus musculus, miEAA, GO Annotations indirect mature

microRNAs (16):
mmu-miR-103-3p mmu-miR-124-3p mmu-miR-128-3p mmu-miR-137-3p mmu-miR-149-5p mmu-miR-15a-5p mmu-miR-17-5p mmu-miR-223-3p mmu-miR-23a-3p mmu-miR-23b-3p mmu-miR-24-3p mmu-miR-301b-3p mmu-miR-34b-5p mmu-miR-541-5p mmu-miR-758-3p mmu-miR-9-5p
